establishment of Golgi localization
Sus scrofa, Gene Ontology annotations

The directed movement of the Golgi to a specific location.

Identifier: GO:0051683
Synonyms: establishment of Golgi apparatus localization; establishment of Golgi body localization; establishment of Golgi localisation
Parent terms: is a Golgi localization; is a establishment of localization in cell; is a establishment of organelle localization
Aspect: biological process
Evidence codes: IEA electronic annotation

Genes annotated directly: involved in, IEA (4):
- ARHGAP21 (Rho GTPase activating protein 21)
- PDCD10 (programmed cell death 10)
- RIPOR1 (RHO family interacting cell polarization regulator 1)
- YWHAZ (tyrosine 3-monooxygenase/tryptophan 5-monooxygenase activation protein zeta)
